POLR2A H54 hg19
Homo sapiens, Enrichr library ENCODE TF ChIP-seq 2015

Set type: target genes near binding peaks of a transcription factor in ChIP experiments
Resource: http://genome.ucsc.edu/ENCODE/downloads.html

Genes (2000):
AAGAB AAMP AASDHPPT ABAT ABCA3 ABCA7 ABCB10 ABCC3 ABCC4 ABCC6 ABCG2 ABHD1 ABHD10 ABHD17C ABHD18 ABL2 ABLIM3 ABRAXAS2 ABT1 ABTB3 ACAA1 ACAD10 ACAD9 ACADSB ACBD3
ACER2 ACKR3 ACO2 ACOT8 ACOX3 ACP2 ACSF3 ACSL4 ACTN1 ACVR2B ACY1 ACY3 ADA ADAM23 ADAMTS15 ADAMTSL5 ADCY6 ADGRV1 ADH5 ADPGK ADPRM ADRA2A ADSL AFF4 AFG3L2
AFTPH AGAP1 AGPAT3 AGPAT4 AGTPBP1 AHCYL2 AIFM1 AK2 AK5 AKAP5 AKAP8L AKR7A2 AKR7A2P1 AKT1 AKT2 ALDH1A3 ALG14 ALKBH1 ALKBH3 AMD1 AMFR AMPD2 ANAPC1 ANKDD1A ANKEF1
ANKLE2 ANKRD13C ANKRD34A ANKRD50 ANKRD6 ANKS1A ANKS6 ANO10 ANOS1 ANXA11 ANXA4 AOPEP AP1M1 AP1S2 AP3B2 AP3S1 AP4B1 AP5M1 AP5S1 APBB3 APLN APOOL APRT ARF1 ARF5
ARFGAP1 ARFGAP2 ARFIP1 ARHGAP22 ARHGDIB ARHGEF1 ARHGEF11 ARID2 ARIH2 ARK2N ARL14EP ARL16 ARL2BP ARL8A ARMC1 ARMC10 ARMC6 ARMC7 ARMCX1 ARMCX4 ARMCX6 ARPP19 ARSG ASAH2B ASAP2
ASB13 ASB16-AS1 ASCC2 ASCC3 ASH2L ASPH ATAD3B ATAD5 ATF6B ATG14 ATG16L2 ATG4C ATG4D ATOX1 ATP13A1 ATP1A1-AS1 ATP5F1B ATP5F1E ATP5MG ATP5PD ATP6V0A1 ATP6V0B ATP6V0D1 ATP6V1C1 ATP6V1H
ATP8B3 ATR ATRIP ATXN7L1 AUNIP AVL9 B3GNT9 B4GALT5 B4GALT7 BABAM2 BACE1 BAG1 BAG3 BAG5 BAP1 BAZ1B BBS1 BBS5 BCAT2 BCL2L1 BCL2L11 BCL2L13 BCL2L2 BCL2L2-PABPN1 BCL7A
BCL7C BCL9 BCS1L BDKRB2 BEGAIN BEND6 BET1 BEX4 BFAR BID BIVM BMI1 BMP4 BOC BPGM BPHL BRAF BRD9 BSN-DT BTF3 C12orf60 C12orf75 C14orf93 C16orf46 C17orf100
C17orf58 C18orf32 C19orf48P C1D C22orf15 C22orf23 C2orf72 C5orf63 C8orf33 C8orf82 CA12 CA5B CABIN1 CABLES2 CADM1 CALCOCO1 CALCRL CALR CAMK2D CAMK2N1 CAMK4 CAMTA2 CAND1 CAPN7 CARINH
CARMIL3 CARS1 CASP8AP2 CAT CATSPERG CBARP CC2D2A CCDC120 CCDC121 CCDC138 CCDC144NL CCDC15 CCDC163 CCDC174 CCDC180 CCDC191 CCDC32 CCDC34 CCDC57 CCDC66 CCDC71 CCDC80 CCDC97 CCL2 CCNB1IP1
CCNK CCS CCSER2 CCT3 CCT4 CCT6A CCT6A3P CCT6B CCT8 CD151 CD164 CD2BP2 CD300C CD81 CD99P1 CDC26 CDC27 CDC37 CDC37L1 CDC40 CDC73 CDCA5 CDIN1 CDK11A CDK11B
CDKAL1 CDKL3 CDKL5 CDKN2C CDPF1 CDV3 CEBPA CEBPG CEND1 CENPA CEP170B CEP192 CEP41 CERS6 CFAP20 CFAP20DC CFAP410 CFAP46 CFAP69 CFAP91 CGREF1 CGRRF1 CHAF1A CHAMP1 CHCHD1
CHCHD10 CHCHD4 CHD9 CHDH CHKB CHKB-CPT1B CHMP1B CHMP6 CHN1 CHPF2 CIAO3 CIAPIN1 CIART CIB2 CIP2A CKLF CKLF-CMTM1 CLIP3 CLNS1A CLPTM1 CLTA CLUHP3 CMC4 CMSS1 CNEP1R1
CNGA3 CNKSR3 CNN3 CNNM4 CNOT6 CNTNAP1 CNTROB COA6 COA7 COG8 COL5A1 COL9A1 COLGALT2 COMMD9 COPG1 COPS6 COPS7B COQ10B COQ9 COX11 COX7B CPD CPEB3 CPED1 CPLANE2
CPNE8 CREB3 CRIP2 CRKL CRLS1 CRY1 CRY2 CRYAB CRYBB2P1 CSNK1A1 CSNK1A1P1 CSNK1G3 CSTB CSTF3 CTNNBL1 CTSF CTTNBP2NL CTU1 CUL9 CUTA CWC15 CWC22 CWC25 CWF19L2 CXCL12
CYP24A1 CYP2U1 CYP4F12 CYRIA CYRIB CYSTM1 CYTOR DAAM2 DAGLA DCAF15 DCLRE1C DCP1A DCPH1 DCTN3 DCTN5 DCUN1D1 DDA1 DDB1 DDHD2 DDI2 DDIT4 DDX10 DDX12P DDX19A DDX23
DDX24 DDX46 DDX5 DDX6 DEF8 DELE1 DENND2C DENND4A DGAT1 DGCR6 DGCR6L DGKG DGKQ DHODH DHRS1 DHTKD1 DHX35 DHX57 DIS3L2 DIXDC1 DLEU1 DLG3 DLG4 DLGAP1-AS1 DLGAP5
DLL4 DLST DMAP1 DMRTA2 DNAAF3 DNAAF8 DNAJA1 DNAJA2 DNAJB9 DNAJC16 DNAJC25 DNAJC25-GNG10 DNAJC30 DNAJC5 DNAL1 DNASE2 DNM3 DNTTIP1 DNTTIP2 DOCK1 DOCK7 DONSON DPY19L3 DPYD DPYSL3
DRC4 DSCC1 DTL DTNB DUS4L DUSP4 DUSP5 DUSP7 DXO DYNC2I1 DYRK3 DZANK1 DZIP1 E2F4 EAF1 EBLN3P EBPL ECI1 EEF1A1 EEF1D EEF2K EEPD1 EFCAB10 EFCC1 EFHC1
EFNA5 EFNB3 EGR1 EHHADH EIF3B EIF3D EIF3E EIF3H EIF5A2 EIF6 ELF4 ELOC ELP3 EMC3 EMC8 EMG1 EML1 EMP1 ENDOD1 ENGASE ENKUR ENTR1 EOLA2 EOMES EPB41L3
EPG5 EPHA2 EPHA4 EPHB3 ERAL1 ERBB3 ERCC1 ERCC2 ERLIN1 ERMAP ESYT2 ETFA ETFDH ETNK1 ETNK2 ETV3 ETV6 EVI5L EXO1 EXO5 EXOC5 EXOSC2 EXOSC7 EYA3 FAAP100
FAHD2A FAM110A FAM111A FAM117A FAM120AOS FAM131C FAM149B1 FAM156A FAM162A FAM218A FAM219A FAM221A FAM229B FAM234A FAM32A FAM43A FAM43B FAM53A FAM81A FAM86HP FAM89A FANCI FARP1 FARS2 FASTKD5
FAT1 FBF1 FBL FBLN7 FBRSL1 FBXO16 FBXO25 FBXO3 FBXO31 FBXO42 FBXO45 FBXW2 FBXW9 FCSK FERMT2 FGF7P6 FGFR3 FHIP1A FHOD1 FIS1 FKBP11 FKBP14 FKBP15 FKBP1B FKTN
FLCN FLJ30679 FLJ37035 FLOT2 FLRT2 FLT1 FLT3LG FLVCR1-DT FMN1 FMNL2 FNTA FOSB FOXJ2 FOXL2 FOXM1 FOXN3 FOXO3 FOXRED1 FOXRED2 FPGT FPGT-TNNI3K FRS3 FRY FSAF1 FTSJ1
FUNDC1 FYN FYRD1 FZD1 G2E3 GAB2 GABRE GAK GALNT11 GALNT12 GALNT18 GALNT4 GAPVD1 GATA4 GATB GATC GATD1 GBF1 GCHFR GDF15 GDF6 GEMIN7 GEMIN8 GEN1 GGCX
GGH GIN1 GINM1 GINS1 GIPC1 GIPR GIT1 GJA3 GK GLE1 GLIPR1L1 GLOD4 GLTP GMPPB GNAI3 GNAZ GNE GNL3 GNPAT GNPDA1 GNPDA2 GNPTG GNS GOLGA2P10 GOLPH3L
GOLT1B GON4L GORAB GOT1 GPAM GPAT4 GPATCH4 GPHN GPKOW GPN3 GPR137B GPR3 GPR37 GPR63 GPRC5B GPS2 GPX1 GPX8 GRB10 GRIPAP1 GRK4 GSAP GSTT2B GSTZ1 GTF2H2C
GTF2H2C_2 GTF2IRD1 GTF3C4 GTPBP1 GTPBP2 H6PD HACD4 HAGHL HAPLN1 HARS2 HAS2-AS1 HAS3 HAUS8 HAX1 HCCS HCFC2 HCG25 HDAC1 HDGFL3 HEG1 HELLS HELQ HELZ2 HERC2P2 HERC5
HES6 HGS HIGD1A HILPDA HINFP HNRNPA1L2 HNRNPAB HNRNPC HNRNPKP3 HNRNPL HNRNPM HNRNPR HOGA1 HOOK3 HOTTIP HOXA7 HOXB6 HOXB7 HOXC4 HOXC5 HOXC6 HPCAL1 HPS6 HRH2 HSBP1
HSD17B7P2 HSP90AA1 HSP90B1 HSPA12A HSPA4 HSPA4L HSPA9 HSPG2 HSPH1 HTR7P1 HTT HYAL3 IBA57 IBTK ICAM5 IDH3A IDH3G IDI1 IER2 IFI16 IFI6 IFIH1 IFT122 IFT22 IFT56
IFT70B IGHMBP2 IGSF3 IL17RC IMPDH1 INF2 INPP4A INPPL1 INTS1 INTS11 INTS12 INTS5 INTS8 IPO13 IQCB1 IQSEC2 IRAK4 IRF3 ISOC2 ITGA11 ITGAV ITGB3BP ITPK1 ITPR1 ITPRIPL2
JAK1 JAKMIP2 JAZF1-AS1 JCAD JMJD4 JPT2 JPX JUNB KAT6B KAT8 KBTBD8 KCNG1 KCNMB4 KCNN3 KCTD12 KCTD5 KDELR3 KDM1A KDM3B KDM5A KDM6A KHDC4 KHDRBS3 KHSRP KIAA0825
KIAA2013 KIF13A KIF14 KIF18A KIF3C KIF4A KIF5A KIF7 KIF9 KLF12 KLF14 KLF16 KLF5 KLHDC10 KLHL18 KMT5A KMT5C KNSTRN KPNA5 KPNB1 KPTN KRABD3 KRABD4 KRCC1 KRIT1
KRR1 KRT80 KXD1 LACTB2 LAMP1 LAMTOR1 LARP6 LARS1 LARS2 LBX2 LCA5 LDAH LDB1 LDOC1 LEMD3 LHFPL6 LIMD2 LIMK2 LIN7C LINC00235 LIPT1 LLPH LOC100127983 LOC100129250 LOC100130855
LOC100131208 LOC100131347 LOC100131366 LOC100131434 LOC100131691 LOC100133091 LOC100271722 LOC100287765 LOC100289178 LOC100289495 LOC100302401 LOC100499484 LOC100505687 LOC100505826 LOC100506409 LOC100506472 LOC100506714 LOC100506844 LOC100507055 LOC100507086 LOC100507127 LOC100507156 LOC100507564 LOC153684 LOC154761
LOC253039 LOC255512 LOC257358 LOC283104 LOC283481 LOC284408 LOC284648 LOC339803 LOC344595 LOC388906 LOC389791 LOC400752 LOC400891 LOC400927 LOC401431 LOC407835 LOC439949 LOC440028 LOC440288 LOC440434 LOC441242 LOC645513 LOC728739 LONRF1 LPAR1
LRATD2 LRP5 LRP8 LRRC20 LRRC41 LRRC42 LRRC47 LRRC72 LRRC8B LRRIQ3 LRRK1 LRWD1 LSM14B LSM7 LTBP3 LTBR LY6S-AS1 LYAR LYPLA2 M6PR MACROD1 MAD1L1 MAGEA3 MAGED1 MAGED4
MAGOH MAGOHB MAK MALT1 MAML1 MAML3 MAN1A1 MAN2B2 MANBA MANEAL MAP10 MAP2K6 MAP3K3 MAP3K8 MAP4K2 MAP4K3 MAPK1 MAPK3 MAPRE3 MARCHF1 MARCKSL1 MARF1 MARK3 MAST3 MAST4
MATCAP1 MCIDAS MCM10 MCPH1 MDM4 MDN1 ME2 ME3 MECR MED1 MED8 MEF2C MEIS3 METAP1 METAP1D METRN METTL21A METTL27 METTL2A METTL2B METTL6 METTL9 MEX3B MFN1 MFSD12
MGAT2 MGAT4A MGC16703 MGC72080 MGRN1 MICAL3 MICALL1 MIEF1 MIR155HG MIR21 MIR212 MIR3124 MIR3175 MIR3621 MIR3651 MIR3652 MIR3687 MIR3936HG MIR4634 MIR550A1 MIR622 MIR935 MIS18A MITF MKNK2
MLLT3 MLPH MMAB MMP17 MMP19 MMS22L MNX1 MNX1-AS1 MOAP1 MOB1B MOB3A MOCOS MOCS2 MOK MOSMO MPHOSPH6 MPI MRE11 MRM1 MRPL10 MRPL15 MRPL17 MRPL20 MRPL21 MRPL22
MRPL36 MRPL37 MRPL41 MRPL45 MRPL55 MRPS15 MRPS16 MRPS17 MRPS18A MRPS24 MRPS27 MRPS31 MRPS33 MRPS9 MRTFB MSANTD2 MSH2 MSH6 MSLNL MSRB1 MSTO1 MSTO2P MT2A MTCP1 MTDH
MTERF4 MTRF1 MTRF1L MX2 MXI1 MYCBP MYCBP2 MYL12B MYL6B MYO9A MYORG NAA30 NAA80 NABP1 NACC1 NAIF1 NAMPT NAXE NBPF11 NBPF3 NCK2 NCOA3 NDFIP1 NDNF NDST4
NDUFA1 NDUFA13 NDUFA3 NDUFA5 NDUFA7 NDUFAB1 NDUFAF1 NDUFAF5 NDUFB4 NDUFB8 NDUFS6 NDUFS7 NECAB3 NECAP1 NEDD4 NEIL2 NEK2 NELFCD NEU3 NFATC2IP NFE2L1 NFKBIB NFRKB NFS1 NIT1
NME3 NME9 NMU NOC3L NOG NOL10 NOL6 NOMO1 NOP2 NOP58 NOS1AP NPC1 NPHP1 NPM1 NPPC NPTN NPY1R NR2C2AP NR4A3 NRARP NRF1 NRG2 NRGN NRM NRP2
NRROS NSDHL NSMCE1 NSMCE3 NSMF NSUN3 NSUN4 NSUN5 NSUN7 NUAK1 NUDC NUDCD1 NUDT1 NUP153 NUP43 NUP85 NUSAP1 NXT1 OAF OAS3 OCIAD2 OGDHL OGT OLA1 OLFML2B
OPA3 OPN4 OR1J2 OR2T29 OR3A3 OR5E1P ORC2 ORC3 OSBPL7 OSER1 OSGEP OTUD6B OTUD7B OVCA2 OXSM P2RY1 P3H3 P4HA2 PACRGL PACSIN3 PANK3 PANX2 PAPSS1 PARD6G PARL
PARN PARP10 PARP16 PARPBP PAXBP1 PAXX PBK PCBP1 PCCA PCDH15 PCDHB13 PCDHGB5 PCMTD2 PCYOX1 PCYT1A PDE12 PDE4A PDE7B PDHA1 PDIA4 PDIA6 PDK1 PDK3 PDS5B PDSS2
PDZRN3 PEAK3 PECR PEDS1 PEDS1-UBE2V1 PEG10 PEMT PES1 PEX12 PFAS PFDN2 PFKFB2 PFKFB3 PFKFB4 PGAP2 PGAP3 PGGHG PGK1 PHB2 PHF1 PHF23 PHIP PHKA1 PHLDA2 PHRF1
PI4K2A PI4KA PIAS1 PIGC PIGG PIK3CA PIK3IP1 PILRB PIM3 PIP4K2C PIP5K1A PIP5K1C PITHD1 PITPNB PITX1 PJA2 PKD2L2 PKIG PKMYT1 PKN1 PLA2G15 PLA2G6 PLAAT3 PLBD2 PLCE1
PLCG2 PLEKHB2 PLEKHG1 PLEKHG3 PLEKHM2 PLEKHO1 PLOD3 PLPP4 PMAIP1 PMM1 PMS2P3 PMVK PNN PNPLA7 PNRC1 PODNL1 PODXL POGLUT2 POLD1 POLR1E POLR2D POLR2F POLR2I POLR2J POLR2J4
POLR2K POLR2L POLR3D POLR3K POMT1 POMT2 PORCN POTEA PPA1 PPFIA1 PPFIA2 PPIB PPM1E PPP1R13B PPP1R21 PPP2R1B PPP2R3C PPP4R3B PPP6R2 PPTC7 PRAF2 PRDM1 PRDM2 PRICKLE2 PRIM2
PRIMPOL PRKAB2 PRKACA PRKACB PRKAR2B PRKRA PRKRIP1 PRKX PRMT2IP PROCR PRORSD1P PROSER1 PROSER2 PROSER3 PRPF38A PRPF4 PRR13 PRSS23 PRUNE1 PSAT1 PSMA4 PSMA5 PSMB10 PSMD1 PSMD6
PSMG3 PTAR1 PTDSS1 PTDSS2 PTGER2 PTGER3 PTGIR PTK2 PTMS PTP4A2 PTPDC1 PTPN1 PTPN13 PTPN18 PTPN22 PTPN23 PTPN9 PTPRE PTPRF PTPRJ PTRHD1 PUM1 PURB PVT1 PWP1
PWWP2B PXK PXMP4 PYCR2 PYGO2 QNG1 QPCTL QRFPR QRSL1 QTGAL R3HDM4 RAB11A RAB11FIP2 RAB12 RAB13 RAB18 RAB1B RAB20 RAB24 RAB2B RAB32 RAB41 RAB4A RAB5C RAB8B
RAB9B RABEPK RABL2A RAC2 RAD51C RAET1G RALA RALGPS1 RANBP2 RANBP6 RAP1B RAPH1 RBM20 RBM27 RBM34 RBMX2 RBX1 RCE1 RCL1 RDM1 RELB RELL2 REPS2 REV3L RFT1
RFTN1 RFX5 RGS16 RGS7 RHBDF2 RHOBTB1 RHOT1 RHPN1 RHPN1-AS1 RHPN2 RIC3 RIDA RIMS3 RIOK1 RLF RLIM RMC1 RNASEH1-DT RNF113A RNF122 RNF149 RNF166 RNF25 RNFT1 RNGTT
RNPC3 ROPN1B ROPN1L RPAP1 RPF2 RPIA RPL13 RPL13A RPL13AP5 RPL19 RPL24 RPL31 RPL34 RPL37 RPL8 RPPH1 RPS21 RPS6 RPS8 RPS9 RRAGA RRN3 RRP1 RRP1B RRP36
RSBN1 RSL1D1 RSPRY1 RTCA RTL5 RUFY3 RUSF1 RUVBL2 RWDD3 RXRA S100A16 S100A2 S1PR2 SACK1G SAFB2 SAMD8 SAMM50 SAP30BP SAPCD2 SASH1 SCAP SCARB1 SCML2 SCNM1 SCO1
SCRN3 SCYL3 SDHA SDHAP2 SDHC SDSL SEC16A SEC22A SEC23A SEC24A SELENOF SELENOK SELENOW SEMA3G SENP2 SEPTIN7P2 SERAC1 SERPINB1 SERPINB9 SERPINB9P1 SERPINE2 SF3B6 SFT2D2 SGCB SGIP1
SGO1 SGTA SH3BP5L SH3GL3 SH3PXD2B SHARPIN SHC2 SHISA4 SHKBP1 SHMT2 SHTN1 SIN3B SIPA1L3 SKA1 SKA3 SKIC8 SKP1 SKP2 SLAIN2 SLC10A3 SLC15A4 SLC19A1 SLC25A12 SLC25A16 SLC25A23
SLC25A24 SLC25A39 SLC25A4 SLC27A4 SLC2A8 SLC30A3 SLC30A4 SLC35D2 SLC35G1 SLC37A2 SLC37A4 SLC38A10 SLC43A2 SLC67A2 SLC68A1 SLC9A7 SLC9B1 SLU7 SLX9 SMARCA1 SMARCC2 SMC5 SMCO4 SMDT1 SMG6
SMG9 SMIM11 SMIM20 SMIM26 SMIM7 SMPD2 SMTN SNAPC5 SNHG12 SNHG15 SNHG32 SNHG7 SNIP1 SNORA59A SNORA59B SNORA84 SNRNP200 SNRPA1 SNTB2 SNX10 SNX11 SNX16 SNX18 SNX8 SOCS1
SORT1 SP140L SPA17 SPAG8 SPAG9 SPATA13 SPATA4 SPATC1L SPEF2 SPHK1 SPHK2 SPIRE2 SPNS1 SPPL2B SPR SPRY1 SPRYD3 SPSB1 SRF SRFBP1 SRP14 SRP19 SRPK2 SRPRA SRRT
SRSF1 SRSF3 SRSF6 SRSF9 SSBP1 SSBP3 SSBP4 SSC5D SSH1 SSRP1 ST3GAL3 ST3GAL4 ST6GAL1 ST7-OT4 STAG3L4 STARD10 STAT1 STEAP3 STK11IP STK24 STK4 STOM STOX2 STRAP STRBP
STX16 STX16-NPEPL1 STX18 STXBP1 STYK1 STYXL1 SUCLA2 SUCNR1 SUGP2 SULT4A1 SUMO1 SUMO1P1 SUMO1P3 SUN1 SUOX SUPT3H SURF2 SUSD5 SWT1 SYAP1 SYNE2 SYNGR2 SYNJ2 SYNRG SYTL2
TAB3 TAF11 TAF12 TAF13 TAF15 TAF1A TAF1B TAF2 TAOK2 TAS2R41 TATDN2 TBC1D13 TBC1D15 TBC1D7 TBC1D9B TBCCD1 TBCE TBCEL TBXAS1 TCAF2 TCEAL1 TCERG1 TCF12 TCTA TEF
TEKT3 TENT2 TENT5B TESMIN TET1 TEX22 TEX30 TFIP11 TFPI2 TGFB1I1 TGIF2 TGIF2LX THAP10 THOC1 THOC2 THOP1 TICRR TIFA TIGD3 TIMM10B TIMM44 TIMMDC1 TIMP2 TINF2 TIRAP
TJP2 TKFC TLCD4-RWDD3 TLR2 TLR5 TM9SF2 TMCC1 TMEM106A TMEM107 TMEM115 TMEM120A TMEM131 TMEM135 TMEM147 TMEM14A TMEM14B TMEM161A TMEM177 TMEM18 TMEM183A TMEM183BP TMEM185B TMEM203 TMEM231 TMEM244
TMEM47 TMEM50A TMEM59L TMEM86A TMEM9 TMEM94 TMTC3 TMX3 TNFSF13 TNFSF9 TNRC18 TNS2 TOB2P1 TOMM7 TOP1MT TOP3B TOP6BL TOR1AIP2 TP53TG1 TPCN1 TPD52 TPK1 TPM1 TPP1 TPRKB
TPST2 TPT1 TPTE2P1 TRAF3 TRAK2 TRAPPC2L TRAPPC3 TRAPPC5 TRAPPC6A TRIM16L TRIM21 TRIM32 TRIM38 TRIP4 TRIT1 TRMT112 TRMT1L TRMT61A TRNP1 TSC22D4 TSEN2 TSLIG2 TSPAN10 TSPAN12 TSPAN15
TSPAN17 TSPAN31 TSPYL2 TTC1 TTC21B TTC28 TTC3 TTC8 TTF1 TTLL7 TTPAL TUBA1C TUBA4A TUBA4B TUBB2A TUBD1 TUBGCP4 TUFM TVP23B TXNDC11 TXNL1 TXNL4B TXNRD2 U2AF1 U2SURP
UAP1L1 UBA2 UBA6 UBAC2-AS1 UBALD1 UBAP1 UBB UBE2Q2P1 UBE2T UBE2V2 UBQLN4 UBR1 UBR5 UBXN1 UCK1 UEVLD UFM1 UGCG UGT8 ULBP3 UNC50 UNG UPF1 UPF3B URM1
USB1 USF1 USP10 USP30 USP4 USP46 USP8 UTP14A UTP25 UTP3 UTP6 VAC14 VAMP4 VAX2 VCPKMT VEZF1 VEZT VPS13A VPS13B VPS13D VPS18 VPS39 VPS53 VRK3 VTA1
VWA8 VWDE WARS1 WDFY2 WDPCP WDR1 WDR18 WDR33 WDR35 WDR48 WDR73 WDR76 WDR77 WDR89 WDR91 WFDC10A WHAMMP3 WIPF2 WLS WNT9A WRAP53 WWP1 XRCC2 XRCC6 XRN1
XRRA1 XTBD1 YJU2 YKT6 YPEL3 YRDC YWHAH YWHAH-AS1 ZBED5 ZBTB20 ZBTB3 ZBTB34 ZBTB42 ZBTB47 ZBTB49 ZC3H10 ZC3H11A ZC3H12A ZC3H13 ZC3H18 ZC3H3 ZC3HC1 ZDHHC18 ZDHHC7 ZFAND5
ZFAND6 ZFHX4 ZFP3 ZFP36 ZGPAT ZKSCAN7 ZMAT2 ZMAT4 ZMIZ1 ZNF112 ZNF12 ZNF14 ZNF141 ZNF143 ZNF148 ZNF17 ZNF175 ZNF182 ZNF207 ZNF213 ZNF214 ZNF223 ZNF224 ZNF226 ZNF23
ZNF234 ZNF264 ZNF275 ZNF277 ZNF281 ZNF284 ZNF286B ZNF292 ZNF321P ZNF331 ZNF343 ZNF346 ZNF347 ZNF350 ZNF362 ZNF382 ZNF385B ZNF408 ZNF41 ZNF426 ZNF43 ZNF44 ZNF440 ZNF445 ZNF45
ZNF461 ZNF473CR ZNF483 ZNF510 ZNF512 ZNF525 ZNF528 ZNF543 ZNF546 ZNF551 ZNF556 ZNF562 ZNF568 ZNF575 ZNF610 ZNF611 ZNF615 ZNF621 ZNF625 ZNF625-ZNF20 ZNF674 ZNF696 ZNF700 ZNF702P ZNF707
ZNF71 ZNF740 ZNF772 ZNF773 ZNF789 ZNF791 ZNF805 ZNF808 ZNF837 ZNF878 ZNF880 ZNF90 ZNF93 ZNG1C ZNG1E ZNHIT1 ZNHIT3 ZRANB3 ZRSR2 ZSCAN12 ZSCAN20 ZSCAN21 ZSCAN25 ZSWIM4 ZSWIM6
